Organism: Caenorhabditis elegans
Source: WormEnrichr library Anatomic Associations WormBase 2018
Set type: genes associated with an anatomical structure

Genes (20):
- cho-1 (High-affinity choline transporter 1)
- cha-1 (Choline O-acetyltransferase)
- lgc-53 (Neur_chan_memb domain-containing protein)
- gcy-19 (Guanylate cyclase)
- kpc-1 (Furin-like protease kpc-1)
- ncr-1 (NPC intracellular cholesterol transporter 1 homolog 1)
- dyf-3 (Clusterin-associated protein 1 homolog)
- dop-6 (G-protein coupled receptors family 1 profile domain-containing protein)
- osm-3 (Osmotic avoidance abnormal protein 3)
- pnc-1 (nicotinamidase)
- unc-5 (Netrin receptor unc-5)
- ace-4 (Carboxylic ester hydrolase)
- ace-3 (Carboxylic ester hydrolase)
- daf-38 (G-protein coupled receptor daf-38)
- mapk-15 (Mitogen-activated protein kinase 15)
- daf-37 (G-protein coupled receptor daf-37)
- npr-5 (G-protein coupled receptors family 1 profile domain-containing protein)
- unc-17 (Vesicular acetylcholine transporter unc-17)
- daf-25 (Dauer abnormal formation protein 25)
- srab-12 (Serpentine Receptor, class AB (class A-like))

Gene list: IL2DL(WBbt:0004545)
